Organism: Homo sapiens
Source: miEAA, miRWalk GO mature

microRNAs (1):
- hsa-miR-335-5p

microRNA set: GO0051970 negative regulation of transmission of nerve impulse
